Organism: Homo sapiens
Source: Gene Ontology annotations
Aspect: biological process
Evidence codes: IBA biological aspect of ancestor; IDA direct assay; IEA electronic annotation; IMP mutant phenotype; ISS sequence or structural similarity

Genes annotated directly (11):
- ALAD (aminolevulinate dehydratase): involved in, IDA (occurs in erythrocyte) PMID:8175643
- MIR128-1 (microRNA 128-1): involved in, ISS (has input MAPT; occurs in neuron) PMID:19228967
- LAMP3 (lysosome associated membrane protein 3): involved in, IMP PMID:25681212
- PSMF1 (proteasome inhibitor subunit 1): involved in, IDA PMID:10764772; IBA
- MARCHF7 (membrane associated ring-CH-type finger 7): involved in, IMP (has input MDM2) PMID:29295817
- GABARAPL2 (GABA type A receptor associated protein like 2): involved in, IMP (has input GOSR1) PMID:21669198
- PSME3IP1 (proteasome activator subunit 3 interacting protein 1): involved in, IMP PMID:29934401
- F8A1 (coagulation factor VIII associated 1): involved in, IMP PMID:27815841
- PRKCG (protein kinase C gamma): involved in, ISS; IEA
- OPHN1 (oligophrenin 1): involved in, IBA; IEA
- HSP90AB1 (heat shock protein 90 alpha family class B member 1): involved in, IEA; ISS (has input CDK5R1; occurs in cerebral cortex neuron; regulates cyclin-dependent protein kinase activity; has input MAPT; occurs in cerebral cortex neuron) PMID:17517623

Further genes annotated to more specific terms (46):
- AQP11 (aquaporin 11)
- ARHGAP5-AS1 (ARHGAP5 antisense RNA 1 (head to head))
- BAG5 (BAG cochaperone 5)
- BAG6 (BAG cochaperone 6)
- CAMLG (calcium modulating ligand)
- CBX4 (chromobox 4)
- CCAR2 (cell cycle and apoptosis regulator 2)
- CSNK2A1 (casein kinase 2 alpha 1)
- CSNK2A2 (casein kinase 2 alpha 2)
- CSNK2B (casein kinase 2 beta)
- DDRGK1 (DDRGK domain containing 1)
- EIF3H (eukaryotic translation initiation factor 3 subunit H)
- FBXO32 (F-box protein 32)
- FHIT (fragile histidine triad diadenosine triphosphatase)
- GIPC1 (GIPC PDZ domain containing family member 1)
- HFE (homeostatic iron regulator)
- KAT2A (lysine acetyltransferase 2A)
- KLHL40 (kelch like family member 40)
- MAP1A (microtubule associated protein 1A)
- N4BP1 (NEDD4 binding protein 1)
- NOP53 (NOP53 ribosome biogenesis factor)
- OGT (O-linked N-acetylglucosamine (GlcNAc) transferase)
- PANO1 (proapoptotic nucleolar protein 1)
- PARK7 (Parkinsonism associated deglycase)
- PHF20L1 (PHD finger protein 20 like 1)
- RPL11 (ribosomal protein L11)
- RYBP (RING1 and YY1 binding protein)
- SGTA (small glutamine rich tetratricopeptide repeat co-chaperone alpha)
- STK33 (serine/threonine kinase 33)
- STYX (serine/threonine/tyrosine interacting protein)
- SVIP (small VCP interacting protein)
- TAF9 (TATA-box binding protein associated factor 9)
- TLK2 (tousled like kinase 2)
- TRIM39 (tripartite motif containing 39)
- TTC36 (tetratricopeptide repeat domain 36)
- UBXN1 (UBX domain protein 1)
- UBXN2A (UBX domain protein 2A)
- UCHL5 (ubiquitin C-terminal hydrolase L5)
- USP14 (ubiquitin specific peptidase 14)
- USP25 (ubiquitin specific peptidase 25)
- USP26 (ubiquitin specific peptidase 26)
- USP38 (ubiquitin specific peptidase 38)
- USP5 (ubiquitin specific peptidase 5)
- USP7 (ubiquitin specific peptidase 7)
- USP9X (ubiquitin specific peptidase 9 X-linked)
- WAC (WW domain containing adaptor with coiled-coil)

GO term: negative regulation of proteasomal protein catabolic process
Any process that stops, prevents or reduces the frequency, rate or extent of proteasomal protein catabolic process.
Identifier: GO:1901799
Synonyms: down regulation of proteasomal protein catabolic process; down regulation of proteasome-mediated protein catabolic process; down regulation of proteasome-mediated protein catabolism; down-regulation of proteasomal protein catabolic process; down-regulation of proteasome-mediated protein catabolic process; down-regulation of proteasome-mediated protein catabolism
Parent terms: is a negative regulation of protein catabolic process; is a regulation of proteasomal protein catabolic process
Regulates: negatively regulates proteasomal protein catabolic process
Child terms with annotated genes: negative regulation of proteasomal ubiquitin-dependent protein catabolic process (41); negative regulation of ERAD pathway (7)
